Phenotype: Abnormal circulating C-peptide concentration
Species: Homo sapiens
Database: Human Phenotype Ontology gene annotations
Description: Any deviation from the normal concentration of C-peptide in the blood circulation.
Identifier: HP:0030794
Synonyms: Abnormal C peptide level; Abnormal C-peptide level
Parent terms: is a Abnormal circulating protein concentration
Child terms with annotated genes: Decreased circulating C-peptide concentration (9); Elevated circulating C-peptide concentration (8)

Genes with this phenotype in their diseases (14):
- ABCC8 (ATP binding cassette subfamily C member 8): MODY (ORPHA:552, frequent)
- APPL1 (adaptor protein, phosphotyrosine interacting with PH domain and leucine zipper 1): MODY (ORPHA:552, frequent)
- BLK (BLK proto-oncogene, Src family tyrosine kinase): MODY (ORPHA:552, frequent)
- CEL (carboxyl ester lipase): MODY (ORPHA:552, frequent)
- GCK (glucokinase): MODY (ORPHA:552, frequent); Congenital glucokinase-related hyperinsulinism (ORPHA:79299, very frequent)
- HNF1A (HNF1 homeobox A): MODY (ORPHA:552, frequent)
- HNF4A (hepatocyte nuclear factor 4 alpha): MODY (ORPHA:552, frequent)
- INS (insulin): MODY (ORPHA:552, frequent)
- INSR (insulin receptor): Hyperinsulinism due to INSR deficiency (ORPHA:263458, very frequent)
- KCNJ11 (potassium inwardly rectifying channel subfamily J member 11): MODY (ORPHA:552, frequent)
- KLF11 (KLF transcription factor 11): MODY (ORPHA:552, frequent)
- NEUROD1 (neuronal differentiation 1): MODY (ORPHA:552, frequent)
- PAX4 (paired box 4): MODY (ORPHA:552, frequent)
- PDX1 (pancreatic and duodenal homeobox 1): MODY (ORPHA:552, frequent)

Further genes annotated to more specific terms (8):
CIDEC, CNOT1, STAT6, UCP2, SLC25A36, HADH, CD274, NAB2
